CTD Gene-Disease Associations
Organism: Homo sapiens
Source: Harmonizome
Disease-gene interactions from manually curated literature

SOX18 (Hypotrichosis-Lymphedema-Telangiectasia Syndrome)
GJA1 (Oculodentodigital Dysplasia, Autosomal Recessive)
DNAH5 (Primary ciliary dyskinesia, 3)
NOD2 (Synovitis granulomatous with uveitis and cranial neuropathies)
MYP3 (Myopia 3)
CSRP3 (CARDIOMYOPATHY, FAMILIAL HYPERTROPHIC, 12)
RAB27A (Griscelli syndrome type 2)
RAG1 (Alpha/Beta T-Cell Lymphopenia with Gamma/Delta T-Cell Expansion, Severe Cytomegalovirus Infection, and Autoimmunity)
ALK, RANBP2 (Granuloma, Plasma Cell)
PBCA (Pancreatic beta cell agenesis with neonatal diabetes mellitus)
CIDEB, HMOX1, ACHE, MCM2 (Congenital, Hereditary, and Neonatal Diseases and Abnormalities)
NT5C3A (Uridine 5-Prime Monophosphate Hydrolase Deficiency, Hemolytic Anemia due to)
MATN3 (Epiphyseal dysplasia, multiple, 5)
ACADVL (VLCAD deficiency; Very long-chain acyl-CoA dehydrogenase (VLCAD) deficiency (VLCADD) is an inherited disorder of mitochondrial long-chain fatty acid oxidation with a variable presentation including: cardiomyopathy, hypoketotic hypoglycemia, liver disease, exercise intolerance and rhabdomyolysis. (Orphanet Rare Disease Ontology, Orphanet_26793))
HTRA2 (PARKINSON DISEASE 13, AUTOSOMAL DOMINANT, SUSCEPTIBILITY TO)
SMPD1 (Niemann-Pick Disease, Type B; OMIM mapping confirmed by DO. [SN]. (Human Disease Ontology, DOID_14504))
TUSC3 (Mental Retardation, Autosomal Recessive 7)
HSD17B10 (Hydroxyacyl-CoA Dehydrogenase, Type 2, Deficiency)
CRYBB2, CCA1 (Cerulean cataract; Cerulean cataracts are a kind of congenital cataract having peripheral bluish and white opacifications in concentric layers with occasional central lesions arranged radially. Although the opacities may be observed during fetal development and childhood, usually visual acuity is only mildly reduced until adulthood, when lens extraction is generally necessary. (Human Phenotype Ontology, HP_0007976))
MRPS16 (Combined Oxidative Phosphorylation Deficiency 2)
CRYBB2, CRYGC (Cataract, Coppock-Like)
NAGS (N-acetyl glutamate synthetase deficiency)
HOXA2 (Microtia, Hearing Impairment, And Cleft Palate)
ARFGEF2, FAT4, DCHS1 (Heterotopia, Periventricular, Autosomal Recessive)
NYX (NIGHT BLINDNESS, CONGENITAL STATIONARY, TYPE 1A)
DEL11P15P14 (Homozygous 11p15-p14 Deletion Syndrome)
MRX73 (Mental Retardation, X-Linked 73)
SBF2 (Charcot-Marie-Tooth disease, Type 4B2; Charcot-Marie-Tooth disease, type 4B2 (CMT4B2) is a severe early-onset demyelinating CMT peripheral sensorimotor polyneuropathy. (Orphanet Rare Disease Ontology, Orphanet_99956))
EDA (Tooth Agenesis, Selective, X-Linked, 1)
TREM2, TYROBP (Polycystic lipomembranous osteodysplasia with sclerosing leukoencephalopathy; Nasu-Hakola disease (NHD), also referred to as polycystic lipomembranous osteodysplasia with sclerosing leukoencephalopathy (PLOSL), is a rare inherited leukodystrophy characterized by progressive presenile dementia associated with recurrent bone fractures due to polycystic osseous lesions of the lower and upper extremities. (Orphanet Rare Disease Ontology, Orphanet_2770))
